Organism: Mus musculus
Source: DIANA-TarBase v9

Targets supported by HITS-CLIP (30):
- Rab12 (RAB12, member RAS oncogene family)
- Trp63 (transformation related protein 63)
- Cav1 (caveolin 1, caveolae protein)
- Rnf19a (ring finger protein 19A)
- Upf1 (UPF1 RNA helicase and ATPase)
- Thoc1 (THO complex 1)
- Gimap6 (GTPase, IMAP family member 6)
- Csf1 (colony stimulating factor 1 (macrophage))
- Anxa2 (annexin A2)
- Erlin1 (ER lipid raft associated 1)
- Noc3l (NOC3 like DNA replication regulator)
- Mllt3 (myeloid/lymphoid or mixed-lineage leukemia; translocated to, 3)
- E130308A19Rik (RIKEN cDNA E130308A19 gene)
- Wnk1 (WNK lysine deficient protein kinase 1)
- Ccny (cyclin Y)
- Flcn (folliculin)
- Dsp (desmoplakin)
- Aco1 (aconitase 1)
- Dcun1d3 (defective in cullin neddylation 1 domain containing 3)
- Iffo2 (intermediate filament family orphan 2)
- Tes (testin LIM domain protein)
- Mtmr3 (myotubularin related protein 3)
- Sema4b (sema domain, immunoglobulin domain (Ig), transmembrane domain (TM) and short cytoplasmic domain, (semaphorin) 4B)
- Rrm2 (ribonucleotide reductase M2)
- Scd2 (stearoyl-Coenzyme A desaturase 2)
- Ssrp1 (structure specific recognition protein 1)
- Cdc42se1 (CDC42 small effector 1)
- Rbm15 (RNA binding motif protein 15)
- Zfp560 (zinc finger protein 560)
- Rhot1 (ras homolog family member T1)

Targets supported by qCLASH (2):
Ccdc88a, Rpl5

microRNA: mmu-miR-547-3p
